Organism: Mus musculus
Source: miEAA, miRTarBase mature

microRNAs (8):
mmu-miR-1195, mmu-miR-3065-5p, mmu-miR-1199-5p, mmu-miR-186-5p, mmu-miR-493-3p, mmu-miR-3089-5p, mmu-miR-546, mmu-miR-5135

microRNA set: Noc3l
